Organism: Homo sapiens
Source: Gene Ontology annotations
Aspect: biological process
Evidence codes: IBA biological aspect of ancestor; IDA direct assay; IEA electronic annotation

Genes annotated directly (5):
- UBR3 (ubiquitin protein ligase E3 component n-recognin 3): involved in, IEA; IBA
- UBR4 (ubiquitin protein ligase E3 component n-recognin 4): involved in, IDA PMID:38030679; IBA; IEA
- ATE1 (arginyltransferase 1): involved in, IDA PMID:34893540; IEA
- UBR1 (ubiquitin protein ligase E3 component n-recognin 1): involved in, IDA PMID:16311597; IDA PMID:18162545; IDA PMID:20835242; IDA PMID:28392261; 2 more
- UBR2 (ubiquitin protein ligase E3 component n-recognin 2): involved in, IDA PMID:20835242; IDA PMID:28392261; IEA; IBA

GO term: ubiquitin-dependent protein catabolic process via the N-end rule pathway
The chemical reactions and pathways resulting in the breakdown of a protein or peptide covalently tagged with ubiquitin, via the N-end rule pathway. In the N-end rule pathway, destabilizing N-terminal residues (N-degrons) in substrates are recognized by E3 ligases (N-recognins), whereupon the substrates are linked to ubiquitin and then delivered to the proteasome for degradation.
Identifier: GO:0071596
Synonyms: ubiquitin-dependent protein breakdown via the N-end rule pathway; ubiquitin-dependent protein catabolism via the N-end rule pathway; ubiquitin-dependent protein degradation via the N-end rule pathway
Parent terms: is a proteasome-mediated ubiquitin-dependent protein catabolic process
